Disease: hypokalemic periodic paralysis
Species: Rattus norvegicus
Database: Alliance of Genome Resources disease annotations
Description: An autosomal dominant familial disorder characterized by recurrent episodes of skeletal muscle weakness associated with falls in serum potassium levels. The condition usually presents in the first or second decade of life with attacks of trunk and leg paresis during sleep or shortly after awakening. Symptoms may persist for hours to days and generally are precipitated by exercise or a meal high in carbohydrates. (Adams et al., Principles of Neurology, 6th ed, p1483)
Identifier: DOID:14452
Synonyms: familial hypokalemic periodic paralysis; familial periodic paralysis; HOKPP; HYPOKPP; HYPOPP; Periodic Paralysis- Hypokalemics
Parent terms: is a familial periodic paralysis
Evidence codes: IEA electronic annotation

Associated genes (7):
- Scnn1b (sodium channel epithelial 1 subunit beta): implicated via orthology, IEA based on deg-1 (Cel)
- Cacna1s (calcium voltage-gated channel subunit alpha1 S): implicated via orthology, IEA based on CACNA1S (Hsa), Cacna1s (Mmu)
- Tubb1 (tubulin, beta 1 class VI): implicated via orthology, IEA based on mec-7 (Cel)
- Scnn1a (sodium channel epithelial 1 subunit alpha): implicated via orthology, IEA based on deg-1 (Cel)
- Scnn1g (sodium channel epithelial 1 subunit gamma): implicated via orthology, IEA based on deg-1 (Cel)
- Kcne3 (potassium voltage-gated channel subfamily E regulatory subunit 3): implicated via orthology, IEA based on KCNE3 (Hsa)
- Scn4a (sodium voltage-gated channel alpha subunit 4): implicated via orthology, IEA based on SCN4A (Hsa), Scn4a (Mmu)
